# connexin signaling pathway

Organism: Homo sapiens
Source: Rat Genome Database Pathway Ontology annotations
Evidence codes: TAS traceable author statement

Genes annotated directly (4):
- GJA1 (gap junction protein alpha 1): TAS PMID:15381756
- GJA4 (gap junction protein alpha 4): TAS PMID:15381756
- GJA5 (gap junction protein alpha 5): TAS PMID:15381756
- GJC1 (gap junction protein gamma 1): TAS PMID:15381756

Identifier: PW:0000334
Parent terms: is a cell-cell signaling pathway
